Organism: Homo sapiens
Source: Gene Ontology annotations
Aspect: molecular function
Evidence codes: IBA biological aspect of ancestor; IDA direct assay; IEA electronic annotation; IPI physical interaction; ISS sequence or structural similarity; TAS traceable author statement

Genes annotated directly (92):
- A2M (alpha-2-macroglobulin): enables, IPI with ADAMTS12 PMID:18485748; IPI with ADAMTS7 PMID:18485748; IPI with PLG PMID:7679575; IBA
- ACR (acrosin): enables, TAS
- ADAMTS4 (ADAM metallopeptidase with thrombospondin type 1 motif 4): enables, IPI with FURIN PMID:14744861
- ADAMTSL4 (ADAMTS like 4): enables, IPI with CTSB PMID:16364318
- ADRM1 (ADRM1 26S proteasome ubiquitin receptor): enables, IPI with UCHL5 PMID:18922472
- ALPI (alkaline phosphatase, intestinal): enables, IPI with UniProtKB:P80067 (occurs in liver) PMID:18307834
- ANXA2 (annexin A2): enables, IPI with PCSK9 (part of negative regulation of low-density lipoprotein particle receptor catabolic process; part of positive regulation of receptor recycling) PMID:22848640
- ATP9A (ATPase phospholipid transporting 9A): enables, IPI with PSEN1 PMID:26094765; IPI with NCSTN PMID:26094765; IPI with SLC2A13 PMID:26094765
- BANK1 (B cell scaffold protein with ankyrin repeats 1): enables, IPI with ATG4B PMID:23555801
- BCL10 (BCL10 immune signaling adaptor): enables, IPI with MALT1 PMID:18223652
- BCL2 (BCL2 apoptosis regulator): enables, IDA PMID:10620603
- BDKRB2 (bradykinin receptor B2): enables, IPI with ACE PMID:17077303
- BIN1 (bridging integrator 1): enables, IPI with BACE1 PMID:27179792
- BRCA2 (BRCA2 DNA repair associated): enables, IPI with UniProtKB:P51784 PMID:15314155
- CCBE1 (collagen and calcium binding EGF domains 1): enables, IPI with ADAMTS3 PMID:24552833
- CD177 (CD177 molecule): enables, IPI with PRTN3 PMID:17244676; IPI with PRTN3 PMID:28240246
- CFLAR (CASP8 and FADD like apoptosis regulator): enables, IPI with CASP3 PMID:9208847; IPI with CASP8 PMID:9208847; IEA
- COL1A1 (collagen type I alpha 1 chain): enables, IPI with MMP12 PMID:19932771
- COL1A2 (collagen type I alpha 2 chain): enables, IPI with MMP12 PMID:19932771
- COL3A1 (collagen type III alpha 1 chain): enables, IPI with MMP12 PMID:19932771
- COMP (cartilage oligomeric matrix protein): enables, IPI with ADAMTS12 PMID:18485748; IPI with ADAMTS7 PMID:18485748; IEA
- CRADD (CARD and death domain containing adaptor protein): enables, IPI with CASP2 PMID:9044836; IEA; IBA
- CST3 (cystatin C): enables, IPI with CTSB PMID:6203523; IPI with CTSH PMID:6203523; IPI with CTSB PMID:7890620
- CST7 (cystatin F): enables, IPI with UniProtKB:O46427 (part of lysosomal protein catabolic process; occurs in promonocyte) PMID:15752368; IPI with CTSV PMID:15752368; IPI with CTSS PMID:15752368; IPI with CTSK PMID:15752368; 4 more
- CSTA (cystatin A): enables, IPI with CTSH PMID:6203523; IEA
- CSTB (cystatin B): enables, IDA PMID:11514663; IPI with CTSH PMID:6203523; IEA
- DERL1 (derlin 1): enables, IPI with HM13 PMID:25239945
- DPP4 (dipeptidyl peptidase 4): enables, IPI with FAP PMID:16651416
- DVL3 (dishevelled segment polarity protein 3): enables, IPI with CYLD PMID:20227366
- ECM1 (extracellular matrix protein 1): enables, IPI with MMP9 PMID:16512877
- ELANE (elastase, neutrophil expressed): enables, IPI with SERPINF2 PMID:6980881
- F2RL1 (F2R like trypsin receptor 1): enables, IPI with UniProtKB:B2LSD2 PMID:18434511
- F2RL3 (F2R like thrombin or trypsin receptor 3): enables, IPI with UniProtKB:B2LSD2 PMID:18434511
- F3 (coagulation factor III, tissue factor): enables, IPI with F7 PMID:3455766; IEA
- FADD (Fas associated via death domain): enables, IPI with CASP8 PMID:21785459; IPI with CASP8 PMID:9208847; IEA
- FAM20C (FAM20C golgi associated secretory pathway kinase): enables, IPI with MBTPS1 PMID:34349020
- FAP (fibroblast activation protein alpha): enables, IPI with SERPINF2 PMID:17317851
- FCER2 (Fc epsilon receptor II): enables, IPI with ADAM8 PMID:12777399; IPI with ADAM15 PMID:12777399; IPI with ADAM28 PMID:12777399
- FLOT1 (flotillin 1): enables, IPI with BACE1 PMID:24612608; IBA; IEA
- FLOT2 (flotillin 2): enables, IBA
- FN1 (fibronectin 1): enables, IPI with CTSL PMID:22952693; IPI with CTSS PMID:22952693; IPI with CTSK PMID:22952693; IEA
- FURIN (furin, paired basic amino acid cleaving enzyme): enables, IPI with ADAMTS4 PMID:14744861
- GSK3B (glycogen synthase kinase 3 beta): enables, IPI with HTRA2 PMID:25118933
- INS (insulin): enables, IPI with IDE PMID:20082125
- INSL3 (insulin like 3): enables, IPI with IDE PMID:20082125
- ITGA3 (integrin subunit alpha 3): enables, IPI with FAP PMID:10455171
- ITGAV (integrin subunit alpha V): enables, IDA (has input ITGB3; has input ADAM15) PMID:22505472
- ITGB1 (integrin subunit beta 1): enables, IPI with FAP PMID:10455171; IEA
- ITGB3 (integrin subunit beta 3): enables, IDA (has input ITGAV; has input ADAM15) PMID:22505472; IEA
- LDLR (low density lipoprotein receptor): enables, IPI with PCSK9 PMID:22081141; IPI with PCSK9 (part of positive regulation of low-density lipoprotein particle receptor catabolic process) PMID:22848640
- LONP2 (lon peptidase 2, peroxisomal): enables, IPI with TYSND1 PMID:22002062
- NFRKB (nuclear factor related to kappaB binding protein): enables, IPI with UCHL5 PMID:18922472; IBA
- NTRK2 (neurotrophic receptor tyrosine kinase 2): enables, IPI with PSEN1 PMID:26094765; IPI with NCSTN PMID:26094765
- PINK1 (PTEN induced kinase 1): enables, IPI with PARL PMID:21138942; TAS (has input HTRA2) PMID:24522549
- PLG (plasminogen): enables, IPI with THBS1 PMID:7679575
- POLG (DNA polymerase gamma, catalytic subunit): enables, IPI with LONP1 PMID:14739292
- PRNP (prion protein (Kanno blood group)): enables, ISS; IEA
- PSAP (prosaposin): enables, IPI with CASP14 PMID:24872419
- PYCARD (PYD and CARD domain containing): enables, IPI with TMPRSS15 PMID:24407287; IEA
- PZP (PZP alpha-2-macroglobulin like): enables, IBA
- RFFL (ring finger and FYVE like domain containing E3 ubiquitin protein ligase): enables, IPI with CASP8 PMID:15069192; IPI with CASP10 PMID:15069192
- RNF139 (ring finger protein 139): enables, IPI with HM13 PMID:25239945
- ROCK2 (Rho associated coiled-coil containing protein kinase 2): enables, IPI with BACE1 (part of positive regulation of amyloid-beta formation; part of positive regulation of amyloid precursor protein catabolic process; causally upstream of endopeptidase activator activity; occurs in cerebral cortex neuron; occurs in parietal cortex) PMID:24305806
- SELL (selectin L): enables, IPI with ADAM8 PMID:17548643
- SEMG2 (semenogelin 2): enables, IPI with KLK3 PMID:8665956
- SERPINA1 (serpin family A member 1): enables, IPI with UniProtKB:Q8BIK6 PMID:15853774
- SERPINA5 (serpin family A member 5): enables, IPI with PLAU PMID:10340997; IPI with PLAT PMID:10340997; IPI with PLAU PMID:14696115; IPI with UniProtKB:Q8BIK6 PMID:15853774; 11 more
- SERPINB13 (serpin family B member 13): enables, IPI with CTSL PMID:12504904; IPI with CTSK PMID:12504904; IPI with CTSV PMID:12809493; IPI with CTSL PMID:12809493
- SERPINB3 (serpin family B member 3): enables, IPI with UniProtKB:P00784 PMID:21383048; IPI with CTSL PMID:21383048
- SERPINB4 (serpin family B member 4): enables, IPI with GZMM PMID:21857942
- SERPINB6 (serpin family B member 6): enables, IPI with TPSB2 (occurs in mast cell) PMID:14670919; IPI with KLK8 PMID:17761692
- SERPINB9 (serpin family B member 9): enables, IPI with GZMB PMID:16267761
- SERPINC1 (serpin family C member 1): enables, IPI with UniProtKB:Q8BIK6 PMID:15853774
- SERPINE1 (serpin family E member 1): enables, IPI with ELANE PMID:12114510; IPI with UniProtKB:Q8BIK6 PMID:15853774; IPI with PLAT PMID:2503541; IPI with PLAT PMID:8508955; 1 more
- SERPINF2 (serpin family F member 2): enables, IPI with PLG PMID:134998; IPI with UniProtKB:Q8BIK6 PMID:15853774; IPI with FAP PMID:17317851; IPI with ELANE PMID:6980881; 1 more
- SLC2A13 (solute carrier family 2 member 13): enables, IPI with PSEN1 PMID:26094765; IPI with NCSTN PMID:26094765; IEA; ISS (occurs in hippocampal neuron) PMID:26094765
- SRI (sorcin): enables, IPI with PSEN2 PMID:10748169
- STIM1 (stromal interaction molecule 1): enables, IPI with UniProtKB:Q9CUS9 PMID:25384971
- THAP5 (THAP domain containing 5): enables, IPI with HTRA2 PMID:19502560
- THBS1 (thrombospondin 1): enables, IPI with PLG PMID:7679575
- TIMP2 (TIMP metallopeptidase inhibitor 2): enables, IPI with MMP3 PMID:9573338
- TNF (tumor necrosis factor): enables, IPI with ADAM17 (part of signal release) PMID:12777399; IEA
- TNFAIP3 (TNF alpha induced protein 3): enables, IPI with MALT1 PMID:18223652
- TNFRSF10A (TNF receptor superfamily member 10a): enables, IPI with CASP8 PMID:21785459
- TNFRSF8 (TNF receptor superfamily member 8): enables, IPI with ADAM8 PMID:12777399
- TP53 (tumor protein p53): enables, IPI with USP7 PMID:11923872
- TRIP4 (thyroid hormone receptor interactor 4): enables, IPI with UFSP2 PMID:25219498
- TTN (titin): enables, IPI with CAPN3 PMID:9642272
- TWNK (twinkle mtDNA helicase): enables, IPI with LONP1 PMID:14739292
- TYSND1 (trypsin like peroxisomal matrix peptidase 1): enables, IPI with LONP2 PMID:22002062
- VWF (von Willebrand factor): enables, IPI with ADAMTS13 PMID:12775718; IDA PMID:15824096
- XBP1 (X-box binding protein 1): enables, IPI with HM13 PMID:25239945

Genes annotated directly: enables, IEA (15):
- LCN2 (lipocalin 2)
- MALT1 (MALT1 paracaspase)
- MIF (macrophage migration inhibitory factor)
- CHL1 (cell adhesion molecule L1 like)
- KIT (KIT proto-oncogene, receptor tyrosine kinase)
- RYR1 (ryanodine receptor 1)
- ATP5F1A (ATP synthase F1 subunit alpha)
- CASP3 (caspase 3)
- TIMP1 (TIMP metallopeptidase inhibitor 1)
- OS9 (OS9 endoplasmic reticulum lectin)
- CDK5R1 (cyclin dependent kinase 5 regulatory subunit 1)
- SLC6A3 (solute carrier family 6 member 3)
- CNTNAP2 (contactin associated protein 2)
- PANX1 (pannexin 1)
- NDUFS7 (NADH:ubiquinone oxidoreductase core subunit S7)

Further genes annotated to more specific terms (30):
TIFAB, BCL2L10, RIPK2, NLRP7, CTSG, LCOR, SYVN1, SUMO1, CARD17P, NHERF4, CHMP3, BFAR, VCP, PARK7, SPATA2, RAD23A, SART3, CARD16, CARD18, PTEN, MARCHF6, NLRC4, AMFR, CLTC, PRKN,
NOL3, MAGEA3, SELENOS, BAG6, RIOK3

GO term: protease binding
Binding to a protease or a peptidase.
Identifier: GO:0002020
Parent terms: is a enzyme binding
Child terms with annotated genes: caspase binding (13); ubiquitin-specific protease binding (19)
